Organism: Homo sapiens
Source: Human Phenotype Ontology gene annotations

Genes with this phenotype in their diseases (1):
- LRP5 (LDL receptor related protein 5): osteoporosis-pseudoglioma syndrome (OMIM:259770)

Phenotype: Absent anterior chamber of the eye
Absence of the anterior chamber of the eye owing to a developmental defect.
Identifier: HP:0008037
Parent terms: is a Abnormal anterior chamber morphology
